Structure: ABplpapppa
Species: Caenorhabditis elegans
Database: Alliance of Genome Resources curated wild-type expression
Description: embryonic cell
Identifier: WBbt:0006225
Parent terms: is a embryonic cell

Genes expressed here (4):
- egl-18 (Putative transcription factor egl-18): (Nematoda Life Stage, in situ reporter) PMID:11532911
- elt-6 (Transcription factor elt-6): (Nematoda Life Stage, in situ reporter) PMID:11532911
- pal-1 (Homeobox protein pal-1): (Nematoda Life Stage, immunohistochemistry) PMID:11133155
- ten-1 (EGF-like domain-containing protein;Teneurin-1;Tox-GHH domain-containing protein): (Nematoda Life Stage, in situ reporter) PMID:15936327
